microRNA set: T-helper 17 cell lineage commitment
Species: Homo sapiens
Database: miEAA, miRPathDB GO Biological process mature

microRNAs (4):
hsa-miR-223-3p, hsa-miR-29b-3p, hsa-miR-125a-5p, hsa-miR-148a-3p
